CCT6A (Homo sapiens): relations recorded in curated interaction databases

CCT6A interacts with AAR2 (BioGRID) [PMID 28515276]; ABHD17A (BioGRID) [PMID 33961781]; ACE2 (BioGRID) [PMID 36057605, 36584595]; ACTB (BioGRID/HPRD) [PMID 11532003, 35271311]; ACTBL2 (IntAct/BioGRID) [PMID 28514442, 33961781]; ACTC1 (BioGRID) [PMID 30890647]; ACTG1 (BioGRID) [PMID 35271311]; ACTL6A (IntAct/BioGRID) [PMID 26186194, 28514442]; ACTR1A (BioGRID) [PMID 33961781, 34079125]; ACTR1B (BioGRID) [PMID 26186194, 33961781]; ACTR2 (IntAct/BioGRID) [PMID 26496610, 34079125]; ACTR3 (IntAct/BioGRID) [PMID 28514442, 34079125]; ACTR3B (IntAct/BioGRID) [PMID 28514442, 33961781]; ACTRT1 (BioGRID) [PMID 33961781]; ACTRT2 (BioGRID) [PMID 33961781]; AGBL4 (BioGRID) [PMID 33961781]; AGR2 (BioGRID) [PMID 30575818]; AHCY (IntAct) [PMID 28877994]; AHSA1 (BioGRID) [PMID 26344197]; AICDA (IntAct) [PMID 22085931]; AIMP2 (BioGRID) [PMID 31792442]; AKT1 (IntAct/BioGRID) [PMID 31980649]; ALKBH3 (BioGRID) [PMID 25944111]; ALKBH8 (IntAct) [PMID 20308323]; ANAPC7 (IntAct/BioGRID) [PMID 30021884].
CCT6A interacts with ANGPTL7 (IntAct/BioGRID) [PMID 28514442, 33961781]; APOBEC3B (BioGRID) [PMID 34004371]; APP (IntAct) [PMID 32814053]; AR (BioGRID) [PMID 32814769]; ARAF (IntAct/BioGRID) [PMID 31980649]; ARF1 (DIP/BioGRID) [PMID 21572988, 26344197]; ARHGAP24 (BioGRID) [PMID 36168627]; ARHGAP25 (IntAct) [PMID 32814053]; ARL5A (BioGRID) [PMID 35844135]; ARMC6 (IntAct/BioGRID) [PMID 26496610]; ARRB2 (IntAct/BioGRID) [PMID 17620599]; ASXL1 (BioGRID) [PMID 36180891]; ASXL2 (BioGRID) [PMID 36180891]; ATF1 (BioGRID) [PMID 25192599]; ATP1A1 (BioGRID) [PMID 26344197]; ATP5F1C (BioGRID) [PMID 26344197]; ATP6V1B1 (BioGRID) [PMID 33961781]; ATXN1 (IntAct) [PMID 32814053]; ATXN3 (IntAct/BioGRID) [PMID 30455355, 32814053]; AURKB (BioGRID) [PMID 31586073]; B9D1 (IntAct/BioGRID) [PMID 26638075]; BAG1 (BioGRID) [PMID 34428256]; BAP1 (BioGRID) [PMID 35446349]; BIRC3 (BioGRID) [PMID 30948266]; BLK (IntAct/BioGRID) [PMID 32707033].
CCT6A interacts with BMI1 (IntAct/BioGRID) [PMID 34316702]; BMX (IntAct/BioGRID) [PMID 31980649]; BRCA1 (BioGRID) [PMID 26831064]; BRD4 (BioGRID) [PMID 31239290, 32416067]; BRK1 (IntAct) [PMID 32814053]; BTRC (BioGRID) [PMID 25900982]; BUB3 (IntAct/BioGRID) [PMID 28514442, 33961781]; BYSL (BioGRID) [PMID 35271311]; C11orf54 (IntAct/BioGRID) [PMID 28514442]; CAD (BioGRID) [PMID 26344197]; CAMKMT (BioGRID) [PMID 23349634]; CANX (BioGRID) [PMID 26344197]; CAPN10 (BioGRID) [PMID 33961781]; CAPZA1 (BioGRID) [PMID 35831314]; CAPZB (BioGRID) [PMID 35271311, 35831314]; CCDC30 (IntAct/BioGRID) [PMID 30021884]; CCDC8 (DIP/BioGRID) [PMID 21572988, 24711643]; CCNC (IntAct) [PMID 19047373]; CCND1 (BioGRID) [PMID 21654808]; CCT2 (IntAct/DIP/BioGRID/HPRD) [PMID 11532003, 19047373, 21572988, 22863883, 22939629, 24981860 and 4 more]; CCT3 (IntAct/DIP/BioGRID/HPRD) [PMID 11532003, 19047373, 21572988, 22863883, 22939629, 24981860 and 5 more]; CCT4 (IntAct/BioGRID/HPRD) [PMID 11532003, 19047373, 22863883, 22939629, 24981860, 26344197 and 2 more]; CCT5 (IntAct/BioGRID/HPRD) [PMID 11532003, 19047373, 22939629, 24981860, 26344197, 33961781 and 2 more]; CCT6B (DIP/BioGRID) [PMID 21572988, 26344197]; CCT7 (IntAct/DIP/BioGRID/HPRD) [PMID 11532003, 19047373, 21572988, 22863883, 22939629, 24981860 and 5 more].
CCT6A interacts with CCT8 (IntAct/BioGRID) [PMID 19047373, 22863883, 22939629, 24981860, 26344197, 30021884 and 3 more]; CD274 (BioGRID) [PMID 36376293]; CDC20 (BioGRID) [PMID 23443559, 25306918, 26811472]; CDC5L (IntAct/BioGRID) [PMID 20467437]; CDC73 (BioGRID) [PMID 27462432]; CDH1 (IntAct) [PMID 16212417]; CDK11A (IntAct/BioGRID) [PMID 28514442, 33961781]; CDK18 (IntAct/BioGRID) [PMID 32707033]; CDK19 (IntAct) [PMID 19047373]; CDK2 (BioGRID) [PMID 21319273]; CDK5 (IntAct/BioGRID) [PMID 23455922, 25852190]; CDK5RAP1 (BioGRID) [PMID 35271311]; CDK8 (IntAct) [PMID 19047373]; CELA2B (BioGRID) [PMID 33961781]; CEP63 (IntAct) [PMID 35709258]; CERCAM (BioGRID) [PMID 33961781]; CETN2 (IntAct/BioGRID) [PMID 26638075]; CFAP52 (IntAct/BioGRID) [PMID 28514442]; CFTR (IntAct) [PMID 29924966, 31324722, 36012204]; CIAO1 (IntAct/BioGRID) [PMID 24981860, 37689310]; CIT (BioGRID) [PMID 31586073]; CLTC (BioGRID) [PMID 26344197]; COLEC10 (HPRD) [PMID 16236267]; COP1 (IntAct/BioGRID) [PMID 16497536, 28514442, 33961781]; CPZ (BioGRID) [PMID 26186194].
CCT6A interacts with CRBN (BioGRID) [PMID 26990986]; CRY1 (BioGRID) [PMID 25756610]; CRY2 (BioGRID) [PMID 25756610]; CSNK2A1 (BioGRID) [PMID 35271311]; CSNK2A2 (BioGRID) [PMID 35271311]; CTAGE1 (IntAct/BioGRID) [PMID 30021884]; CTTN (IntAct) [PMID 28877994]; CTTNBP2 (IntAct/BioGRID) [PMID 18782753]; CUL1 (DIP) [PMID 21572988]; CUL2 (DIP) [PMID 21572988]; CUL3 (IntAct/BioGRID) [PMID 21145461, 35563538]; CUL7 (DIP/BioGRID) [PMID 21572988, 24711643]; CYLD (BioGRID) [PMID 27591049, 31067453]; DAZ2 (BioGRID) [PMID 33961781]; DCAF11 (IntAct/BioGRID) [PMID 28514442, 33961781, 37689310]; DCAF4 (BioGRID) [PMID 37689310]; DCAF4L1 (BioGRID) [PMID 33961781]; DCAF4L2 (BioGRID) [PMID 33961781]; DCAF5 (IntAct/BioGRID) [PMID 26186194, 28514442, 33961781]; DCAF7 (IntAct/BioGRID) [PMID 25342745, 27705803, 28514442, 33961781, 37689310]; DCAF8 (BioGRID) [PMID 33961781]; DCAF8L2 (BioGRID) [PMID 33961781]; DDB2 (IntAct/BioGRID) [PMID 26186194, 26496610]; DDI2 (BioGRID) [PMID 27114451]; DDRGK1 (BioGRID) [PMID 32807901].
CCT6A interacts with DDX20 (BioGRID) [PMID 29395067]; DDX39B (BioGRID) [PMID 35973989]; DDX5 (BioGRID) [PMID 35831314]; DHX15 (BioGRID) [PMID 35831314]; DIPK2A (IntAct) [PMID 29666759]; DNAAF10 (BioGRID) [PMID 28561026]; DNAI2 (IntAct/BioGRID) [PMID 28514442, 33961781]; DNAJA1 (BioGRID) [PMID 26344197]; DNAJA4 (BioGRID) [PMID 26344197]; DNAJC3 (BioGRID) [PMID 35831314]; DOCK5 (IntAct) [PMID 19156129]; DOT1L (BioGRID) [PMID 35850772]; DRG1 (BioGRID) [PMID 35271311]; DUS1L (BioGRID) [PMID 35271311]; DUSP6 (IntAct/BioGRID) [PMID 31980649]; DUX4 (IntAct/BioGRID) [PMID 26816005]; DYNC1I1 (BioGRID) [PMID 28718761]; DYNC1I2 (BioGRID) [PMID 28718761, 34079125]; DYNC2I2 (IntAct/BioGRID) [PMID 28514442, 33961781]; EED (IntAct/BioGRID) [PMID 27705803]; EEF1AKMT3 (BioGRID) [PMID 23349634]; EEF1D (BioGRID) [PMID 22863883]; EFTUD2 (BioGRID) [PMID 28515276]; EGLN3 (BioGRID) [PMID 26972000]; EHD2 (BioGRID) [PMID 26344197].
CCT6A interacts with EIF4A3 (BioGRID) [PMID 35271311]; EIF4B (BioGRID) [PMID 26344197, 35831314]; EIF6 (BioGRID) [PMID 34079125]; EIPR1 (IntAct/BioGRID) [PMID 26186194, 28514442, 33961781]; EP300 (BioGRID) [PMID 33742100]; EPB41L4A (BioGRID) [PMID 33961781]; EPRS1 (BioGRID) [PMID 35831314]; ERCC6 (BioGRID) [PMID 31722399]; ERCC8 (BioGRID) [PMID 29531219, 37689310]; ESR1 (IntAct/BioGRID) [PMID 31527615, 33731348]; ESR2 (IntAct/BioGRID) [PMID 25604459, 29509190]; ETFBKMT (BioGRID) [PMID 23349634]; EZH2 (BioGRID) [PMID 27634302, 36517590]; FAM83F (BioGRID) [PMID 33961781]; FAM86B2 (BioGRID) [PMID 23349634]; FARS2 (IntAct/BioGRID) [PMID 30021884]; FASN (BioGRID) [PMID 26344197, 35831314]; FBXO25 (BioGRID) [PMID 20473970]; FBXO45 (BioGRID) [PMID 33961781]; FBXO6 (BioGRID) [PMID 22268729]; FBXO7 (BioGRID) [PMID 27503909]; FBXW11 (BioGRID) [PMID 25515538]; FBXW4 (IntAct/BioGRID) [PMID 26186194, 28514442, 33961781]; FBXW5 (BioGRID) [PMID 33961781, 37689310]; FBXW7 (BioGRID) [PMID 33658012].
CCT6A interacts with FBXW8 (IntAct/DIP/BioGRID) [PMID 21572988]; FBXW9 (BioGRID) [PMID 33961781]; FGD5 (BioGRID) [PMID 33762435]; FGR (IntAct/BioGRID) [PMID 31980649]; FN1 (BioGRID) [PMID 19738201]; FNDC11 (BioGRID) [PMID 33961781]; FNDC3A (BioGRID) [PMID 32963011]; FOLH1B (BioGRID) [PMID 33961781]; FOLR1 (BioGRID) [PMID 34185411]; FOXA1 (BioGRID) [PMID 27926873]; FOXK1 (BioGRID) [PMID 35831314]; FUS (BioGRID) [PMID 25192599]; FYCO1 (IntAct/BioGRID) [PMID 26186194, 28514442, 33961781]; FYN (IntAct/BioGRID) [PMID 32707033]; FZR1 (BioGRID) [PMID 33306668]; G3BP1 (BioGRID) [PMID 26777405]; GABARAP (BioGRID) [PMID 35366418]; GABARAPL1 (BioGRID) [PMID 35366418]; GABARAPL2 (IntAct/BioGRID) [PMID 20562859, 35366418]; GAN (BioGRID) [PMID 26460568]; GANAB (IntAct/BioGRID) [PMID 28514442]; GAPDH (BioGRID) [PMID 35831314]; GCN1 (IntAct) [PMID 19047373]; GET4 (BioGRID) [PMID 35831314]; GFPT1 (BioGRID) [PMID 26344197].
CCT6A interacts with GLUL (BioGRID) [PMID 33961781]; GNB1 (IntAct/BioGRID) [PMID 26496610, 33961781, 35271311]; GNB2 (IntAct/BioGRID) [PMID 28514442, 33961781, 37689310]; GNB5 (BioGRID) [PMID 33961781]; GPC1 (BioGRID) [PMID 27576135]; GPN1 (BioGRID) [PMID 17643375]; GRWD1 (BioGRID) [PMID 29991511, 37689310]; GSK3B (BioGRID) [PMID 30711629]; HAPSTR1 (BioGRID) [PMID 35776542]; HCFC2 (IntAct/BioGRID) [PMID 28514442, 33961781]; HDAC1 (IntAct/BioGRID) [PMID 26496610, 31980649]; HDAC11 (IntAct/BioGRID) [PMID 28514442]; HDAC2 (BioGRID) [PMID 30737378]; HDAC3 (IntAct/BioGRID) [PMID 23752268]; HDAC5 (BioGRID) [PMID 21081666]; HECTD3 (BioGRID) [PMID 33961781]; HEXIM1 (BioGRID) [PMID 29845934]; HEY1 (BioGRID) [PMID 27129302]; HIF1AN (BioGRID) [PMID 31299612]; HNF4A (BIND) [PMID 14988562]; HNRNPH1 (BioGRID) [PMID 35831314]; HNRNPL (BioGRID) [PMID 35831314]; HPR (BioGRID) [PMID 33961781]; HSPA1A (BioGRID) [PMID 32687490]; HSPA1B (BioGRID) [PMID 32687490].
CCT6A interacts with HSPA2 (BioGRID) [PMID 35831314]; HSPA5 (BioGRID) [PMID 35831314]; HSPA7 (BioGRID) [PMID 32687490]; HTT (IntAct) [PMID 17500595, 32814053]; HUWE1 (BioGRID) [PMID 25147182]; IDH3A (BioGRID) [PMID 26344197]; IFI16 (BioGRID) [PMID 31665637]; IGBP1 (IntAct/BioGRID) [PMID 16085932, 26496610, 35271311]; IKBKE (IntAct/BioGRID) [PMID 25852190]; ILK (IntAct/BioGRID) [PMID 23455922, 25852190, 26496610, 32707033]; IMPA2 (IntAct/BioGRID) [PMID 23414517]; IP6K2 (IntAct/BioGRID) [PMID 30021884]; IRAK1 (IntAct/BioGRID) [PMID 25852190]; IRF7 (IntAct/BioGRID) [PMID 30833792]; ISG15 (BioGRID) [PMID 33024031]; ITFG1 (BioGRID) [PMID 25437307]; ITGA4 (BioGRID) [PMID 22623428]; JAK3 (IntAct/BioGRID) [PMID 25852190, 26496610]; JMJD4 (IntAct/BioGRID) [PMID 24981860]; JMJD7 (IntAct/BioGRID) [PMID 24981860]; JUN (IntAct) [PMID 25609649]; KARS1 (BioGRID) [PMID 35831314]; KAT6A (BioGRID) [PMID 36180891]; KATNB1 (BioGRID) [PMID 37689310]; KDM4B (IntAct/BioGRID) [PMID 24981860, 28514442, 33961781].
CCT6A interacts with KDM5A (IntAct/BioGRID) [PMID 23414517]; KHDC1 (BioGRID) [PMID 33961781]; KIF14 (BioGRID) [PMID 31586073]; KIF21A (IntAct/BioGRID) [PMID 26496610]; KLHDC2 (IntAct/BioGRID) [PMID 28514442]; KLHDC8A (IntAct/BioGRID) [PMID 28514442, 33961781]; KLHL26 (BioGRID) [PMID 33961781]; KLHL33 (IntAct/BioGRID) [PMID 28514442, 33961781]; KMT2A (IntAct/BioGRID) [PMID 30021884]; KPNA4 (BioGRID) [PMID 26344197]; L1TD1 (IntAct) [PMID 25702638]; L3MBTL2 (IntAct/BioGRID) [PMID 27705803]; LARP7 (BioGRID) [PMID 29845934]; LARS1 (BioGRID) [PMID 27684187]; LCK (IntAct/BioGRID) [PMID 31980649]; LCOR (IntAct/BioGRID) [PMID 27705803]; LDHB (BioGRID) [PMID 26344197]; LFNG (BioGRID) [PMID 26186194, 33961781]; LGALS3BP (BioGRID) [PMID 23443559]; LGALS9 (BioGRID) [PMID 31995728]; LINC01554 (BioGRID) [PMID 30809309]; LOXL2 (BioGRID) [PMID 31409639]; LOXL4 (IntAct/BioGRID) [PMID 28514442, 33961781]; LRRC10 (BioGRID) [PMID 33961781]; LRRK1 (IntAct/BioGRID) [PMID 32707033].
CCT6A interacts with MAP1B (BioGRID) [PMID 35777956]; MAP1LC3A (IntAct/BioGRID) [PMID 20562859, 35366418]; MAP1LC3B (IntAct/BioGRID) [PMID 20562859, 35366418]; MAP1LC3C (BioGRID) [PMID 35366418]; MAP2K2 (IntAct/BioGRID) [PMID 31980649]; MAP2K5 (IntAct/BioGRID) [PMID 31980649]; MAP3K1 (IntAct) [PMID 14743216]; MAP3K3 (IntAct) [PMID 14743216]; MAP4K1 (IntAct/BioGRID) [PMID 32707033]; MAPK13 (IntAct) [PMID 19135240]; MAPK4 (IntAct/BioGRID) [PMID 32707033]; MAPK6 (IntAct/BioGRID) [PMID 26972000]; MAPK8 (IntAct/BioGRID) [PMID 25852190]; MAPT (IntAct) [PMID 26269332, 35063084]; MAT2A (BioGRID) [PMID 35831314]; MCM2 (BioGRID) [PMID 25963833]; MECOM (BioGRID) [PMID 23858473, 30462309]; MED12 (IntAct) [PMID 19047373]; MED13 (IntAct) [PMID 19047373]; MED14 (IntAct) [PMID 19047373]; MED24 (IntAct) [PMID 19047373]; MEPCE (BioGRID) [PMID 29845934]; METTL14 (IntAct/BioGRID) [PMID 29507755]; METTL18 (BioGRID) [PMID 23349634]; METTL3 (IntAct/BioGRID) [PMID 29507755].
CCT6A interacts with METTL6 (IntAct/BioGRID) [PMID 28514442, 33961781]; MIOX (BioGRID) [PMID 33961781]; MKS1 (IntAct/BioGRID) [PMID 26638075]; MLST8 (BioGRID) [PMID 33961781]; MLX (IntAct/BioGRID) [PMID 23414517]; MMACHC (BioGRID) [PMID 33961781]; MOB4 (IntAct/BioGRID) [PMID 18782753]; MPPED1 (BioGRID) [PMID 33961781]; MSTO1 (BioGRID) [PMID 35271311]; MYBPC2 (IntAct/BioGRID) [PMID 23414517]; MYC (IntAct/BioGRID) [PMID 17314511, 29467282, 36424410]; MYH7B (BioGRID) [PMID 33961781]; MYO19 (IntAct/BioGRID) [PMID 26496610]; NAPA (IntAct) [PMID 28877994]; NAPG (IntAct) [PMID 28877994]; NAT16 (IntAct/BioGRID) [PMID 28514442]; NDN (BioGRID) [PMID 32529326]; NEDD1 (IntAct/BioGRID) [PMID 23443559, 26496610]; NFX1 (BioGRID) [PMID 31059266]; NGB (BioGRID) [PMID 31405213]; NIN (BioGRID) [PMID 35271311]; NIPSNAP1 (IntAct/BioGRID) [PMID 26496610]; NKX2-1 (BioGRID) [PMID 28192407]; NLE1 (BioGRID) [PMID 26472760]; NME1 (IntAct/BioGRID) [PMID 31980649].
CCT6A interacts with NOS2 (BioGRID) [PMID 23438482]; NOTCH1 (IntAct/BioGRID) [PMID 23022380]; NR2C2 (BioGRID) [PMID 30463901]; NR4A1 (BioGRID) [PMID 33087562]; NSMAF (IntAct/BioGRID) [PMID 26496610]; NTRK1 (BioGRID) [PMID 25921289]; NUP43 (BioGRID) [PMID 26912792]; OASL (IntAct/BioGRID) [PMID 30833792]; OBSL1 (DIP/BioGRID) [PMID 21572988, 24711643]; ODAPH (BioGRID) [PMID 33961781]; ODF1 (IntAct/BioGRID) [PMID 28514442]; OGT (BioGRID) [PMID 32994395]; OLR1 (IntAct) [PMID 24846140]; P4HA2 (IntAct/BioGRID) [PMID 28514442]; PABPC1 (BioGRID) [PMID 35831314]; PACRG (BioGRID) [PMID 14532270]; PAGE4 (BioGRID) [PMID 32698014]; PAN2 (BioGRID) [PMID 23398456]; PARP4 (IntAct/BioGRID) [PMID 23414517]; PC (BioGRID) [PMID 26344197]; PCBP1 (BioGRID) [PMID 35102251]; PCDH7 (BioGRID) [PMID 36762613]; PCGF3 (IntAct/BioGRID) [PMID 27705803]; PCGF5 (IntAct/BioGRID) [PMID 27705803]; PCGF6 (IntAct/BioGRID) [PMID 27705803].
CCT6A interacts with PDCD5 (DIP/BioGRID) [PMID 21572988, 35271311]; PDCL (BioGRID) [PMID 35271311]; PDCL3 (BioGRID) [PMID 26344197, 33961781, 35271311]; PDK1 (IntAct/BioGRID) [PMID 32707033]; PDK3 (IntAct/BioGRID) [PMID 26496610, 32707033]; PDK4 (IntAct/BioGRID) [PMID 32707033]; PDLIM5 (BioGRID) [PMID 35831314]; PELI3 (BioGRID) [PMID 33961781]; PEX14 (IntAct/BioGRID) [PMID 21525035]; PEX7 (IntAct/BioGRID) [PMID 26186194, 28514442, 33961781]; PFDN1 (BioGRID) [PMID 35271311]; PFDN2 (BioGRID) [PMID 24981860]; PFDN5 (DIP/BioGRID) [PMID 21572988, 24981860, 35271311]; PGAM4 (BioGRID) [PMID 33961781]; PHB1 (BioGRID) [PMID 27025967]; PHGDH (IntAct) [PMID 28877994]; PHOSPHO1 (IntAct/BioGRID) [PMID 28330616]; PI4K2B (IntAct/BioGRID) [PMID 30833792]; PIH1D1 (BioGRID) [PMID 28515276]; PIK3R4 (IntAct/BioGRID) [PMID 32707033]; PINK1 (BioGRID) [PMID 31300519]; PKDCC (IntAct/BioGRID) [PMID 32707033]; PKN2 (BioGRID) [PMID 26344197]; PLA2G15 (BioGRID) [PMID 33961781]; PLAC8L1 (BioGRID) [PMID 33961781].
CCT6A interacts with PLEKHA4 (BioGRID) [PMID 31091453]; PLEKHA7 (IntAct) [PMID 28877994]; PLK4 (IntAct/BioGRID) [PMID 26496610]; PML (BioGRID) [PMID 34795231]; PNPLA5 (BioGRID) [PMID 33961781]; POC1A (IntAct/BioGRID) [PMID 26186194, 26638075, 28514442]; POLR2C (BioGRID) [PMID 34079125]; PPM1B (BioGRID) [PMID 37506885]; PPM1M (BioGRID) [PMID 33961781]; PPP1CA (IntAct/BioGRID) [PMID 28330616, 29669786]; PPP2CA (IntAct/BioGRID) [PMID 18782753, 19156129, 26496610, 35271311]; PPP2CB (IntAct/BioGRID) [PMID 18782753, 19156129, 26496610, 35271311]; PPP2R2A (BioGRID) [PMID 19156129]; PPP2R2B (IntAct/BioGRID) [PMID 19156129, 28330616]; PPP2R2C (IntAct/BioGRID) [PMID 18782753, 19156129, 26186194, 28330616, 28514442, 33961781]; PPP2R2D (IntAct/BioGRID) [PMID 19156129, 28330616]; PPP4C (IntAct/BioGRID) [PMID 16085932, 18715871, 19156129, 26496610, 33961781]; PPP6C (IntAct/BioGRID) [PMID 28330616]; PPT1 (BioGRID) [PMID 26217791]; PRC1 (BioGRID) [PMID 31586073]; PRDM9 (IntAct/BioGRID) [PMID 30021884]; PRDX2 (BioGRID) [PMID 33961781]; PRKACA (IntAct) [PMID 32814053]; PRKAG3 (IntAct/BioGRID) [PMID 32707033]; PRKAR1A (BioGRID) [PMID 35831314].
CCT6A interacts with PRKCZ (BioGRID) [PMID 29491746]; PRKDC (IntAct) [PMID 19047373]; PRKN (IntAct/BioGRID) [PMID 25959826, 32929329, 35256949, 35509820]; PRMT1 (BioGRID) [PMID 34728620]; PRPF19 (BioGRID) [PMID 35831314]; PRPF4 (IntAct/BioGRID) [PMID 26496610]; PSMA3 (BioGRID) [PMID 22079093]; PSMA4 (BioGRID) [PMID 35831314]; PSMB8 (BioGRID) [PMID 33961781]; PSMC2 (BioGRID) [PMID 26344197]; PSMD10 (BioGRID) [PMID 35271311]; PSMD14 (BioGRID) [PMID 30745168, 35530310]; PSMD6 (BioGRID) [PMID 35831314]; PTEN (BioGRID) [PMID 31685992]; PTK6 (IntAct/BioGRID) [PMID 31980649]; PTPA (IntAct/BioGRID) [PMID 19156129]; PTPN1 (BioGRID) [PMID 35831314]; PTPRR (IntAct/BioGRID) [PMID 31980649]; QKI (BioGRID) [PMID 25852190]; RAB3GAP2 (BioGRID) [PMID 35831314]; RAB6C (BioGRID) [PMID 33961781]; RAD18 (BioGRID) [PMID 27377895]; RAD50 (BioGRID) [PMID 35831314]; RAF1 (IntAct/BioGRID) [PMID 31980649, 37045861]; RAP2A (BioGRID) [PMID 26344197].
CCT6A interacts with RAP2B (BioGRID) [PMID 26344197]; RAP2C (IntAct/BioGRID) [PMID 26344197, 28514442, 33961781]; RBBP7 (BioGRID) [PMID 37689310]; RBM39 (BioGRID) [PMID 28302793]; RC3H1 (BioGRID) [PMID 26170170]; RC3H2 (BioGRID) [PMID 30209976]; RCC2 (BioGRID) [PMID 35831314]; RECQL4 (BioGRID) [PMID 29229926]; RFWD3 (IntAct/BioGRID) [PMID 26496610]; RHOB (BioGRID) [PMID 34079125]; RHOBTB2 (BioGRID) [PMID 31871319]; RIN3 (IntAct/BioGRID) [PMID 32552912]; RNF31 (BioGRID) [PMID 27545878]; RPAP1 (BioGRID) [PMID 17643375]; RPN1 (IntAct/BioGRID) [PMID 26344197, 28877994]; RPRD1B (IntAct) [PMID 28877994]; RPS11 (BioGRID) [PMID 35271311]; RPS6KB2 (BioGRID) [PMID 25324306]; RPSA (IntAct/BioGRID) [PMID 22939629, 28877994]; RPTOR (BioGRID) [PMID 25940091]; RRBP1 (IntAct) [PMID 28877994]; RRP1B (IntAct) [PMID 20926688]; RSPRY1 (IntAct) [PMID 28877994]; RYBP (IntAct) [PMID 34316702]; SAFB (IntAct) [PMID 28877994].
CCT6A interacts with SAMM50 (BioGRID) [PMID 32877691]; SARS2 (BioGRID) [PMID 35831314]; SDC4 (IntAct) [PMID 28877994]; SDHAP2 (BioGRID) [PMID 33961781]; SEC13 (IntAct) [PMID 28877994]; SEC23A (IntAct) [PMID 28877994]; SEC23B (IntAct) [PMID 28877994]; SEC24C (IntAct) [PMID 28877994]; SEC31B (IntAct/BioGRID) [PMID 26186194, 28514442, 33961781]; SECISBP2 (IntAct/BioGRID) [PMID 30021884]; SEH1L (IntAct) [PMID 28877994]; SEMA7A (IntAct) [PMID 28877994]; SENP2 (IntAct/BioGRID) [PMID 29969578, 30021884]; SEPHS1 (IntAct) [PMID 28877994]; SEPTIN12 (BioGRID) [PMID 33961781]; SEPTIN2 (IntAct) [PMID 28877994]; SEPTIN7 (IntAct) [PMID 28877994]; SERPINH1 (IntAct) [PMID 28877994]; SET (IntAct) [PMID 28877994]; SETD1A (IntAct) [PMID 28877994]; SF1 (IntAct) [PMID 28877994]; SF3B1 (BioGRID) [PMID 22939629]; SFPQ (IntAct) [PMID 28877994]; SGCG (IntAct/BioGRID) [PMID 23414517]; SGF29 (IntAct) [PMID 28877994].
CCT6A interacts with SGK2 (IntAct/BioGRID) [PMID 25852190]; SGTA (IntAct) [PMID 28877994]; SH3GL1 (IntAct) [PMID 28877994]; SH3KBP1 (IntAct) [PMID 28877994]; SHC1 (BioGRID) [PMID 19380743]; SHKBP1 (IntAct) [PMID 28877994]; SHLD2 (BioGRID) [PMID 30154076]; SIPA1L3 (IntAct) [PMID 28877994]; SIRPA (BioGRID) [PMID 19299420]; SKIC8 (BioGRID) [PMID 33961781, 37689310]; SKP1 (DIP) [PMID 21572988]; SLBP (IntAct) [PMID 28877994]; SLC25A3 (BioGRID) [PMID 26344197]; SLFN11 (BioGRID) [PMID 33863777]; SMAD2 (IntAct/BioGRID) [PMID 18729074]; SMAP2 (BioGRID) [PMID 29395067]; SMN1 (IntAct) [PMID 28877994]; SMN2 (IntAct) [PMID 28877994]; SMTN (IntAct) [PMID 28877994]; SMURF1 (BioGRID) [PMID 23184937]; SNAI1 (BioGRID) [PMID 29331416]; SNRNP35 (IntAct) [PMID 32814053]; SNRNP40 (BioGRID) [PMID 37689310]; SNRNP70 (IntAct) [PMID 28877994]; SNW1 (IntAct/BioGRID) [PMID 20467437, 28877994].
CCT6A interacts with SNX9 (IntAct) [PMID 28877994]; SOCS1 (IntAct/BioGRID) [PMID 31980649]; SORBS1 (IntAct) [PMID 28877994]; SORBS2 (IntAct) [PMID 28877994]; SOX2 (BioGRID) [PMID 34732716]; SPINT1 (IntAct) [PMID 28877994]; SPINT3 (HPRD) [PMID 11532003]; SPRTN (BioGRID) [PMID 33567341]; SPTAN1 (IntAct) [PMID 28877994]; SPTBN1 (IntAct) [PMID 28877994]; SQSTM1 (IntAct/BioGRID) [PMID 28877994, 33545068]; SRC (IntAct) [PMID 28877994]; SRRM2 (IntAct) [PMID 28877994]; SRRT (IntAct) [PMID 28877994]; SSB (BioGRID) [PMID 35831314]; SSR1 (IntAct) [PMID 28877994]; STAU1 (BioGRID) [PMID 30948266]; STIP1 (BioGRID) [PMID 33239621]; STK24 (IntAct/BioGRID) [PMID 18782753]; STK32A (IntAct/BioGRID) [PMID 32707033]; STOML2 (IntAct) [PMID 28877994]; STON2 (IntAct) [PMID 28877994]; STRADB (IntAct/BioGRID) [PMID 32707033]; STRN (IntAct/BioGRID) [PMID 18782753, 24366813, 26496610]; STRN3 (IntAct/BioGRID) [PMID 18782753, 24366813, 26496610].
CCT6A interacts with STRN4 (IntAct) [PMID 18782753]; SUCLG2 (BioGRID) [PMID 26344197]; SUMO2 (BioGRID) [PMID 32786267]; SUPT16H (IntAct/BioGRID) [PMID 23414517]; SUV39H1 (IntAct/BioGRID) [PMID 27705803]; SUV39H2 (IntAct/BioGRID) [PMID 27705803]; SUZ12 (BioGRID) [PMID 27634302]; TAF1C (BioGRID) [PMID 33961781]; TBK1 (IntAct) [PMID 14743216]; TBL1Y (IntAct/BioGRID) [PMID 28514442, 33961781]; TCP1 (IntAct/BioGRID/HPRD) [PMID 11532003, 16085932, 19047373, 22939629, 26344197, 35271311 and 1 more]; TECR (BioGRID) [PMID 26344197]; TFCP2 (BioGRID) [PMID 31501420]; TGFB1 (BioGRID) [PMID 27684187]; TGFBR2 (IntAct) [PMID 32814053]; THOC3 (IntAct/BioGRID) [PMID 28514442, 33961781]; TIFAB (IntAct) [PMID 32101751]; TIPRL (BioGRID) [PMID 35831314]; TLE2 (IntAct/BioGRID) [PMID 24981860, 33961781, 37689310]; TMEM41B (BioGRID) [PMID 30352685]; TNK2 (IntAct/BioGRID) [PMID 31980649]; TP53 (IntAct/BioGRID) [PMID 22653443, 23443559, 25144556, 35140242]; TRIB3 (IntAct/BioGRID) [PMID 32707033]; TRIM25 (BioGRID) [PMID 29117863]; TRIM28 (BioGRID) [PMID 29955894].
CCT6A interacts with TRIM31 (IntAct/BioGRID) [PMID 32296183]; TRIM67 (BioGRID) [PMID 36215168]; TRIM68 (BioGRID) [PMID 33961781]; TRIP13 (DIP) [PMID 21572988]; TRMT61A (BioGRID) [PMID 33961781]; TSR1 (BioGRID) [PMID 35271311]; TSSK3 (IntAct/BioGRID) [PMID 32707033]; TSSK6 (IntAct/BioGRID) [PMID 25852190, 32707033]; TTC27 (BioGRID) [PMID 26472760]; TTLL3 (IntAct/BioGRID) [PMID 26186194, 28514442, 33961781]; TTLL9 (BioGRID) [PMID 33961781]; TTN (IntAct/BioGRID) [PMID 23414517]; TUBA1A (IntAct/BioGRID) [PMID 27291054, 29568061, 34079125]; TUBA1B (IntAct/BioGRID/HPRD) [PMID 11532003, 22939629, 28514442, 33961781, 35271311]; TUBA1C (IntAct/BioGRID) [PMID 26496610, 33961781, 35271311]; TUBA4A (BioGRID) [PMID 33961781, 34079125]; TUBAL3 (IntAct/BioGRID) [PMID 26186194, 28514442, 33961781]; TUBB (BioGRID/HPRD) [PMID 11532003, 33961781]; TUBB2A (IntAct/BioGRID) [PMID 28514442, 33961781]; TUBB2B (IntAct/BioGRID) [PMID 26186194, 28514442]; TUBB3 (IntAct) [PMID 27291054]; TUBB4A (BioGRID) [PMID 33961781, 35271311]; TUBB4B (BioGRID) [PMID 35271311]; TUBB6 (BioGRID) [PMID 33961781]; TUBG1 (IntAct/BioGRID) [PMID 23443559, 26496610, 29568061].
CCT6A interacts with TUBG2 (IntAct/BioGRID) [PMID 28514442, 33961781]; TXNDC9 (IntAct/BioGRID) [PMID 28514442, 35271311]; TYK2 (IntAct/BioGRID) [PMID 25852190]; U2AF2 (BioGRID) [PMID 26641092]; UBASH3B (BioGRID) [PMID 19380743]; UBC (BioGRID) [PMID 16196087, 17550899]; UBE2A (BioGRID) [PMID 28031328]; UBE2M (BioGRID) [PMID 28581483]; UBQLN2 (BioGRID) [PMID 30442662]; UCHL3 (BioGRID) [PMID 30559450]; UFL1 (BioGRID) [PMID 32807901]; UQCRC2 (BioGRID) [PMID 26344197]; USP5 (BioGRID) [PMID 22939629]; UTRN (BioGRID) [PMID 35271311]; VBP1 (DIP/BioGRID) [PMID 21572988, 24981860]; VCAM1 (IntAct/BioGRID) [PMID 19738201, 22623428]; VCP (BioGRID) [PMID 23383273, 35562734]; VHL (BioGRID) [PMID 21942715, 33137104]; VIM (BioGRID) [PMID 22939629]; VIRMA (BioGRID) [PMID 29507755]; WDR37 (IntAct/BioGRID) [PMID 26186194, 28514442, 33961781]; WDR5 (IntAct/BioGRID) [PMID 27705803, 37689310]; WDR55 (BioGRID) [PMID 35271311]; WDR5B (IntAct/BioGRID) [PMID 28514442, 33961781]; WDR76 (BioGRID) [PMID 31353912].
CCT6A interacts with WDR77 (IntAct/BioGRID) [PMID 28514442, 33961781]; WDR82 (BioGRID) [PMID 37689310]; WDR83 (IntAct/BioGRID) [PMID 26186194, 28514442, 33961781]; WDR86 (IntAct/BioGRID) [PMID 28514442, 33961781]; WDTC1 (IntAct/BioGRID) [PMID 28514442, 33961781, 37689310]; WRAP53 (IntAct/BioGRID) [PMID 25467444, 26496610, 33961781]; WWOX (BioGRID) [PMID 24550385]; XRCC3 (IntAct/BioGRID) [PMID 26496610]; YAP1 (BioGRID) [PMID 31501420]; YES1 (IntAct/BioGRID) [PMID 31980649]; YWHAZ (IntAct) [PMID 15161933]; ZBTB18 (IntAct/BioGRID) [PMID 36414381]; ZBTB7A (BioGRID) [PMID 26446488]; ZC3H15 (BioGRID) [PMID 35271311]; ZC3H18 (BioGRID) [PMID 29298432]; ZFP36L2 (BioGRID) [PMID 29449217]; ZNF598 (BioGRID) [PMID 28685749]; ZNF746 (BioGRID) [PMID 25315684]; ZNRD2 (BioGRID) [PMID 35271311]; ZRANB1 (BioGRID) [PMID 35944360].
CCT6A is in a complex with CCT2 (IntAct/CORUM) [PMID 9250675, 14681455, 22133715, 25936650]; CCT3 (IntAct/CORUM) [PMID 9250675, 14681455, 22133715, 25936650]; CCT4 (IntAct/CORUM) [PMID 9250675, 14681455, 22133715, 25936650]; CCT5 (IntAct/CORUM) [PMID 9250675, 14681455, 22133715, 25936650]; CCT7 (IntAct/CORUM) [PMID 9250675, 14681455, 22133715, 25936650]; CCT8 (IntAct/CORUM) [PMID 9250675, 14681455, 22133715, 25936650]; TCP1 (IntAct/CORUM) [PMID 9250675, 14681455, 22133715, 25936650].